Organism: Homo sapiens
Source: miEAA, MNDR precursor

microRNAs (403):
hsa-let-7e, hsa-let-7g, hsa-mir-100, hsa-mir-106a, hsa-mir-106b, hsa-mir-107, hsa-mir-10a, hsa-mir-10b, hsa-mir-1179, hsa-mir-1180, hsa-mir-1181, hsa-mir-1183, hsa-mir-1202, hsa-mir-1207, hsa-mir-122, hsa-mir-1224, hsa-mir-1227, hsa-mir-1228, hsa-mir-1229, hsa-mir-1231, hsa-mir-1234, hsa-mir-1236, hsa-mir-1245a, hsa-mir-1245b, hsa-mir-1247,
hsa-mir-1249, hsa-mir-1256, hsa-mir-1258, hsa-mir-125a, hsa-mir-1260a, hsa-mir-1266, hsa-mir-127, hsa-mir-1271, hsa-mir-1273c, hsa-mir-1275, hsa-mir-1286, hsa-mir-1287, hsa-mir-1290, hsa-mir-1293, hsa-mir-1296, hsa-mir-1297, hsa-mir-1299, hsa-mir-1301, hsa-mir-1303, hsa-mir-1305, hsa-mir-130a, hsa-mir-130b, hsa-mir-132, hsa-mir-1322, hsa-mir-1323,
hsa-mir-134, hsa-mir-135b, hsa-mir-136, hsa-mir-137, hsa-mir-139, hsa-mir-140, hsa-mir-141, hsa-mir-142, hsa-mir-143, hsa-mir-144, hsa-mir-145, hsa-mir-1469, hsa-mir-146a, hsa-mir-146b, hsa-mir-1471, hsa-mir-147a, hsa-mir-147b, hsa-mir-148a, hsa-mir-148b, hsa-mir-149, hsa-mir-150, hsa-mir-151a, hsa-mir-151b, hsa-mir-152, hsa-mir-154,
hsa-mir-155, hsa-mir-15a, hsa-mir-15b, hsa-mir-17, hsa-mir-181c, hsa-mir-181d, hsa-mir-182, hsa-mir-1827, hsa-mir-183, hsa-mir-184, hsa-mir-185, hsa-mir-186, hsa-mir-187, hsa-mir-188, hsa-mir-18a, hsa-mir-18b, hsa-mir-1909, hsa-mir-190a, hsa-mir-190b, hsa-mir-191, hsa-mir-1915, hsa-mir-193a, hsa-mir-193b, hsa-mir-196b, hsa-mir-197,
hsa-mir-198, hsa-mir-199b, hsa-mir-19a, hsa-mir-200a, hsa-mir-200b, hsa-mir-200c, hsa-mir-202, hsa-mir-204, hsa-mir-205, hsa-mir-206, hsa-mir-208a, hsa-mir-208b, hsa-mir-20a, hsa-mir-20b, hsa-mir-21, hsa-mir-210, hsa-mir-211, hsa-mir-2110, hsa-mir-212, hsa-mir-214, hsa-mir-215, hsa-mir-216a, hsa-mir-216b, hsa-mir-217, hsa-mir-22,
hsa-mir-221, hsa-mir-222, hsa-mir-223, hsa-mir-224, hsa-mir-2355, hsa-mir-25, hsa-mir-26b, hsa-mir-27a, hsa-mir-27b, hsa-mir-28, hsa-mir-2861, hsa-mir-296, hsa-mir-297, hsa-mir-298, hsa-mir-299, hsa-mir-29c, hsa-mir-300, hsa-mir-301a, hsa-mir-301b, hsa-mir-302a, hsa-mir-302b, hsa-mir-302c, hsa-mir-302d, hsa-mir-302e, hsa-mir-302f,
hsa-mir-30a, hsa-mir-30b, hsa-mir-30d, hsa-mir-30e, hsa-mir-31, hsa-mir-3148, hsa-mir-3151, hsa-mir-3163, hsa-mir-3186, hsa-mir-3196, hsa-mir-32, hsa-mir-320a, hsa-mir-320e, hsa-mir-323a, hsa-mir-323b, hsa-mir-324, hsa-mir-325, hsa-mir-326, hsa-mir-328, hsa-mir-330, hsa-mir-331, hsa-mir-335, hsa-mir-337, hsa-mir-338, hsa-mir-339,
hsa-mir-33a, hsa-mir-33b, hsa-mir-340, hsa-mir-342, hsa-mir-345, hsa-mir-346, hsa-mir-34a, hsa-mir-34b, hsa-mir-34c, hsa-mir-361, hsa-mir-362, hsa-mir-363, hsa-mir-365a, hsa-mir-365b, hsa-mir-367, hsa-mir-369, hsa-mir-370, hsa-mir-371a, hsa-mir-372, hsa-mir-373, hsa-mir-374a, hsa-mir-374b, hsa-mir-375, hsa-mir-376b, hsa-mir-376c,
hsa-mir-377, hsa-mir-378a, hsa-mir-378b, hsa-mir-378c, hsa-mir-378e, hsa-mir-378f, hsa-mir-378g, hsa-mir-378h, hsa-mir-378i, hsa-mir-379, hsa-mir-381, hsa-mir-382, hsa-mir-383, hsa-mir-384, hsa-mir-3940, hsa-mir-409, hsa-mir-410, hsa-mir-411, hsa-mir-421, hsa-mir-422a, hsa-mir-423, hsa-mir-424, hsa-mir-425, hsa-mir-4257, hsa-mir-4306,
hsa-mir-431, hsa-mir-432, hsa-mir-433, hsa-mir-448, hsa-mir-449a, hsa-mir-449b, hsa-mir-449c, hsa-mir-450b, hsa-mir-451a, hsa-mir-451b, hsa-mir-452, hsa-mir-454, hsa-mir-455, hsa-mir-483, hsa-mir-484, hsa-mir-485, hsa-mir-487a, hsa-mir-487b, hsa-mir-488, hsa-mir-489, hsa-mir-490, hsa-mir-491, hsa-mir-492, hsa-mir-493, hsa-mir-494,
hsa-mir-495, hsa-mir-497, hsa-mir-498, hsa-mir-499a, hsa-mir-499b, hsa-mir-500a, hsa-mir-500b, hsa-mir-501, hsa-mir-502, hsa-mir-503, hsa-mir-504, hsa-mir-505, hsa-mir-506, hsa-mir-507, hsa-mir-508, hsa-mir-510, hsa-mir-511, hsa-mir-513b, hsa-mir-513c, hsa-mir-517a, hsa-mir-517c, hsa-mir-518b, hsa-mir-518c, hsa-mir-518e, hsa-mir-518f,
hsa-mir-519b, hsa-mir-519c, hsa-mir-519d, hsa-mir-519e, hsa-mir-520a, hsa-mir-520b, hsa-mir-520c, hsa-mir-520d, hsa-mir-520e, hsa-mir-520f, hsa-mir-520g, hsa-mir-520h, hsa-mir-522, hsa-mir-523, hsa-mir-524, hsa-mir-525, hsa-mir-526b, hsa-mir-527, hsa-mir-532, hsa-mir-539, hsa-mir-542, hsa-mir-544a, hsa-mir-544b, hsa-mir-545, hsa-mir-548b,
hsa-mir-548c, hsa-mir-551a, hsa-mir-552, hsa-mir-557, hsa-mir-561, hsa-mir-564, hsa-mir-567, hsa-mir-569, hsa-mir-570, hsa-mir-571, hsa-mir-572, hsa-mir-574, hsa-mir-575, hsa-mir-577, hsa-mir-582, hsa-mir-583, hsa-mir-584, hsa-mir-589, hsa-mir-590, hsa-mir-591, hsa-mir-592, hsa-mir-593, hsa-mir-596, hsa-mir-598, hsa-mir-599,
hsa-mir-600, hsa-mir-601, hsa-mir-602, hsa-mir-603, hsa-mir-605, hsa-mir-608, hsa-mir-610, hsa-mir-611, hsa-mir-612, hsa-mir-614, hsa-mir-615, hsa-mir-616, hsa-mir-617, hsa-mir-619, hsa-mir-621, hsa-mir-622, hsa-mir-624, hsa-mir-625, hsa-mir-627, hsa-mir-628, hsa-mir-630, hsa-mir-632, hsa-mir-633, hsa-mir-635, hsa-mir-636,
hsa-mir-637, hsa-mir-638, hsa-mir-640, hsa-mir-641, hsa-mir-642a, hsa-mir-642b, hsa-mir-646, hsa-mir-647, hsa-mir-648, hsa-mir-650, hsa-mir-652, hsa-mir-654, hsa-mir-655, hsa-mir-657, hsa-mir-658, hsa-mir-659, hsa-mir-660, hsa-mir-661, hsa-mir-662, hsa-mir-663a, hsa-mir-663b, hsa-mir-668, hsa-mir-671, hsa-mir-675, hsa-mir-708,
hsa-mir-711, hsa-mir-718, hsa-mir-744, hsa-mir-758, hsa-mir-760, hsa-mir-765, hsa-mir-766, hsa-mir-767, hsa-mir-769, hsa-mir-873, hsa-mir-874, hsa-mir-885, hsa-mir-922, hsa-mir-92b, hsa-mir-93, hsa-mir-933, hsa-mir-935, hsa-mir-938, hsa-mir-941-1, hsa-mir-941-3, hsa-mir-941-4, hsa-mir-942, hsa-mir-944, hsa-mir-95, hsa-mir-96,
hsa-mir-98, hsa-mir-99a, hsa-mir-99b

microRNA set: Colitis ulcerative
